primary ciliary dyskinesia 10
Homo sapiens, Alliance of Genome Resources disease annotations

A primary ciliary dyskinesia that is characterized by outer and inner dynein arm absence, chronic otitis media, sinusitis, recurrent pneumonia and variable occurrence of situs inversus and has material basis in homozygous mutation in the KTU gene on chromosome 14q21.

Identifier: DOID:0110612
Synonyms: CILD10; DNAAF2-RELATED CONDITION; primary ciliary dyskinesia 10, with or without situs inversus
Parent terms: is a primary ciliary dyskinesia
Evidence codes: IAGP association of genotype and phenotype; IEA electronic annotation

Associated genes (1):
- DNAAF2 (dynein axonemal assembly factor 2): implicated, IAGP | implicated via orthology, IEA based on Dnaaf2 (Mmu)
